microRNA set: respiratory electron transport chain (GO:0022904)
Species: Homo sapiens
Database: miEAA, GO Annotations indirect mature

microRNAs (151):
hsa-let-7b-5p hsa-miR-106a-5p hsa-miR-106b-5p hsa-miR-10a-3p hsa-miR-1184 hsa-miR-1226-3p hsa-miR-1247-3p hsa-miR-1250-3p hsa-miR-125b-5p hsa-miR-1277-5p hsa-miR-1285-3p hsa-miR-130a-3p hsa-miR-130a-5p hsa-miR-130b-3p hsa-miR-141-3p hsa-miR-149-3p hsa-miR-153-5p hsa-miR-155-5p hsa-miR-15a-5p hsa-miR-15b-5p hsa-miR-16-5p hsa-miR-17-5p hsa-miR-182-5p hsa-miR-18a-5p hsa-miR-190a-3p
hsa-miR-195-5p hsa-miR-196a-3p hsa-miR-1976 hsa-miR-200a-3p hsa-miR-205-3p hsa-miR-211-3p hsa-miR-222-3p hsa-miR-23a-3p hsa-miR-23b-3p hsa-miR-23c hsa-miR-25-3p hsa-miR-26b-5p hsa-miR-31-3p hsa-miR-3124-3p hsa-miR-3126-5p hsa-miR-3127-5p hsa-miR-3173-3p hsa-miR-3175 hsa-miR-3187-5p hsa-miR-32-3p hsa-miR-32-5p hsa-miR-329-3p hsa-miR-335-3p hsa-miR-335-5p hsa-miR-33a-3p
hsa-miR-362-3p hsa-miR-363-3p hsa-miR-367-3p hsa-miR-3672 hsa-miR-369-3p hsa-miR-374c-5p hsa-miR-378a-5p hsa-miR-3941 hsa-miR-409-3p hsa-miR-421 hsa-miR-425-3p hsa-miR-4270 hsa-miR-4279 hsa-miR-4311 hsa-miR-4325 hsa-miR-4329 hsa-miR-4418 hsa-miR-4441 hsa-miR-450b-5p hsa-miR-4510 hsa-miR-4524a-3p hsa-miR-4524b-3p hsa-miR-4668-5p hsa-miR-4716-3p hsa-miR-4722-3p
hsa-miR-4723-5p hsa-miR-4728-5p hsa-miR-4731-3p hsa-miR-4760-3p hsa-miR-4775 hsa-miR-4779 hsa-miR-4789-3p hsa-miR-4789-5p hsa-miR-4801 hsa-miR-485-3p hsa-miR-485-5p hsa-miR-498-5p hsa-miR-5001-3p hsa-miR-5011-5p hsa-miR-505-3p hsa-miR-509-3-5p hsa-miR-509-5p hsa-miR-5189-5p hsa-miR-518a-5p hsa-miR-527 hsa-miR-548as-3p hsa-miR-548aw hsa-miR-5571-5p hsa-miR-5585-3p hsa-miR-5696
hsa-miR-5698 hsa-miR-577 hsa-miR-579-3p hsa-miR-603 hsa-miR-6081 hsa-miR-6083 hsa-miR-612 hsa-miR-6127 hsa-miR-6129 hsa-miR-6130 hsa-miR-6133 hsa-miR-615-3p hsa-miR-655-3p hsa-miR-661 hsa-miR-664a-3p hsa-miR-664b-3p hsa-miR-6727-3p hsa-miR-6734-5p hsa-miR-6747-3p hsa-miR-6754-5p hsa-miR-6760-5p hsa-miR-6778-3p hsa-miR-6785-5p hsa-miR-6787-3p hsa-miR-6791-3p
hsa-miR-6794-5p hsa-miR-6814-5p hsa-miR-6825-5p hsa-miR-6829-3p hsa-miR-6834-5p hsa-miR-6836-3p hsa-miR-6860 hsa-miR-6864-3p hsa-miR-6870-5p hsa-miR-6874-5p hsa-miR-6875-5p hsa-miR-6878-5p hsa-miR-6883-5p hsa-miR-6891-5p hsa-miR-7111-5p hsa-miR-7156-3p hsa-miR-7159-5p hsa-miR-760 hsa-miR-7703 hsa-miR-8064 hsa-miR-8485 hsa-miR-873-3p hsa-miR-92a-3p hsa-miR-92b-3p hsa-miR-939-3p
hsa-miR-98-5p
